GO term: primary miRNA binding
Species: Caenorhabditis elegans
Database: Gene Ontology annotations
Description: Binding to a primary microRNA (pri-miRNA) transcript, an RNA molecule that is processed into a short hairpin-shaped structure called a pre-miRNA and finally into a functional miRNA. Both double-stranded and single-stranded regions of a pri-miRNA are required for binding.
Identifier: GO:0070878
Synonyms: pri-miRNA binding; primary microRNA binding
Parent terms: is a RNA binding
Aspect: molecular function
Evidence codes: IBA biological aspect of ancestor; IDA direct assay

Genes annotated directly (2):
- pash-1 (DRBM domain-containing protein): enables, IBA
- lin-28 (Protein lin-28): enables, IDA (has input let-7; has input mir-48; has input mir-229) PMID:25805859
